steroid binding
Sus scrofa, Gene Ontology annotations

Binding to a steroid, any of a large group of substances that have in common a ring system based on 1,2-cyclopentanoperhydrophenanthrene.

Identifier: GO:0005496
Parent terms: is a lipid binding
Child terms with annotated genes: vitamin D binding (3); sterol binding (51); lithocholic acid binding (2); chenodeoxycholic acid binding (1); steroid hormone binding (4)
Aspect: molecular function
Evidence codes: IBA biological aspect of ancestor; IEA electronic annotation; ISS sequence or structural similarity

Genes annotated directly (4):
- GPER1 (G protein-coupled estrogen receptor 1): enables, IBA; IEA
- HSD11B1 (hydroxysteroid 11-beta dehydrogenase 1): enables, IBA
- PAQR7 (progestin and adipoQ receptor family member 7): enables, IBA
- PAQR8 (progestin and adipoQ receptor family member 8): enables, IBA

Genes annotated directly: enables, IEA; ISS (4):
- ESR2 (estrogen receptor 2)
- ESR1 (estrogen receptor 1)
- NR3C1 (nuclear receptor subfamily 3 group C member 1)
- SERPINA6 (serpin family A member 6)

Genes annotated directly: enables, IEA (5):
- AR (androgen receptor)
- ESRRA (estrogen related receptor alpha)
- ESRRB (estrogen related receptor beta)
- ESRRG (estrogen related receptor gamma)
- PGR (progesterone receptor)

Further genes annotated to more specific terms (57):
ANXA6, APOD, ATP1A1, CAV1, CD81, CYP2R1, EPHX1, FABP1, GAS1, GC, GPR141, GPR141B, GPR155, GPR183, GRAMD1B, GRAMD1C, INSIG1, INSIG2, LOC110255849, MINAR2, NPC1, NPC1L1, NPC2, NR1H4, OSBP,
OSBP2, OSBPL10, OSBPL11, OSBPL1A, OSBPL3, OSBPL5, OSBPL7, OSBPL8, OSBPL9, PLEKHA3, PMP2, PPP1R1B, SCAP, SIDT1, SLC38A9, SMO, SOAT1, SOAT2, STAR, STARD3NL, STARD4, STARD5, STING1, SULT2B1, SYP,
TMEM97, TSPO2, TULP3, VDAC1, VDAC2, VDR, VMA12
